Organism: Sus scrofa
Source: Gene Ontology annotations
Aspect: molecular function
Evidence codes: IBA biological aspect of ancestor; IEA electronic annotation

Genes annotated directly: enables, IEA; IBA (8):
A0A287AG14, LOC100153216, TAAR9, F1S3Q1, TAAR2, LOC100154422, TAAR3, LOC100156866

GO term: trace-amine receptor activity
Combining with a trace amine to initiate a change in cell activity. Trace amines are biogenic amines that are synthesized from aromatic amino acids and are substrates for monoamine oxidase, and are therefore detectable only at trace levels in mammals.
Identifier: GO:0001594
Parent terms: is a G protein-coupled amine receptor activity
